# KIAA1109

Organism: Homo sapiens
Source: miEAA, miRTarBase mature

microRNAs (20):
hsa-miR-1286, hsa-miR-190a-3p, hsa-miR-219a-2-3p, hsa-miR-25-3p, hsa-miR-32-5p, hsa-miR-335-5p, hsa-miR-340-5p, hsa-miR-363-3p, hsa-miR-367-3p, hsa-miR-410-3p, hsa-miR-4528, hsa-miR-4722-5p, hsa-miR-484, hsa-miR-497-3p, hsa-miR-5589-3p, hsa-miR-615-3p, hsa-miR-873-5p, hsa-miR-92a-3p, hsa-miR-92b-3p, hsa-miR-944
